Gene set: DEQUALINIUM
Species: Homo sapiens
Database: Harmonizome dataset DGIdb Drug Targets 2026
Link: https://dgidb.org/results?searchType=drug&searchTerms=DEQUALINIUM
Set type: drug
Association: protein-drug associations by data aggregation and curation
Measurement: association by data aggregation

Genes (12):
- CNGA2 (cyclic nucleotide gated channel subunit alpha 2)
- CNGA1 (cyclic nucleotide gated channel subunit alpha 1)
- KCNN3 (potassium calcium-activated channel subfamily N member 3)
- KCNN1 (potassium calcium-activated channel subfamily N member 1)
- KCNN2 (potassium calcium-activated channel subfamily N member 2)
- RGS4 (regulator of G protein signaling 4)
- HIF1A (hypoxia inducible factor 1 subunit alpha)
- MTOR (mechanistic target of rapamycin kinase)
- FEN1 (flap structure-specific endonuclease 1)
- HSD17B10 (hydroxysteroid 17-beta dehydrogenase 10)
- CYP2D6 (cytochrome P450 family 2 subfamily D member 6 (gene/pseudogene))
- CYP3A4 (cytochrome P450 family 3 subfamily A member 4)
